microRNA set: viral release from host cell (GO:0019076)
Species: Rattus norvegicus
Database: miEAA, GO Annotations indirect mature

microRNAs (3):
- rno-miR-29a-3p
- rno-miR-29b-3p
- rno-miR-29c-3p
